# ZNF836 (zinc finger protein 836)

Organism: Homo sapiens
Source: ChEA3 tissue library, circulatory
Content: genes co-expressed with the factor in samples of this tissue

Co-expressed genes (300):
ZNF624, NEK5, ZNF766, FAM227B, MTPAP, ZKSCAN3, TSLIG2, ZNF253, ZNF230, ZNF85, ZNF649, BROX, ZNF345, ATG14, ZNF571, KLHL28, DZANK1, SPATA1, MAGEA10, TTC33, ZNF430, ZNF652, NKAPD1, FCRL2, ZNF813,
AC136289.1, FAM153CP, MYL10, AC012454.4, SRARP, RASSF6, HSH2D, RO60, TLR10, ACVR2B, SLC5A5, RHD, MS4A2, METTL4, GPATCH2, ZNF385C, LINS1, RSRC1, CFAP97D1, TRIM13, CDH7, ZNF396, CA6, DRAM2, VWA5B1,
NPAS3, RFFL, ZNF101, DNASE1L3, RAB2B, ZNF595, COX11, ANKRD45, FAM161A, NRDE2, QTMAN, ZNF486, DUSP19, ZNF713, AL354828.1, AP4S1, SDK2, NFAM1, MTND2P12, C17orf75, ARL11, PEAK3, ZNF669, ABHD18, DNAH3,
YIPF6, AVIL, INAVA, MOGAT3, ZNF799, FBXW7, SLC36A2, ZNF665, ZBTB3, VDAC1P8, CPLX4, BCORP1, SLC15A1, RNF157, ZC2HC1A, CNGB1, CYP1A2, KLHDC1, FUT9, ZNF234, DDX25, RC3H1, ALOX15, UBE2L5, MTM1,
DAND5, SEC14L5, SMIM31, ABRAXAS1, KCNT1, MTHFD2L, SPICE1, C12orf60, TCAIM, RP11-570L14.1, PAPOLG, GCNT3, HOGA1, RP11-586D19.1, C2orf68, VAV1, KBTBD7, SLC18B1, METTL14, RPSAP36, TTYH1, FOXL2NB, AC005154.7, ZNG1E, OPRD1,
ZNF658, ZNF284, TMEM266, AC005176.2, ZNF835, MAS1, ZNF660, PLA2G4D, ZBP1, BRWD3, TMEM64, KLK11, ZNF286B, TNRC6B, EIF3EP2, ANAPC16, TMEM191C, ATP1A4, XRRA1, RFTN2, DCUN1D1, POLI, AGXT, EMC3-AS1, RP11-473P24.2,
TMEM213, PELI2, ZBTB8A, ZNF540, FBXL20, SUDS3, TMEM105, ZNF829, KCTD19, FAM161B, RPAIN, GPM6B, STPG1, ZNF557, KCNC2, LEPROTL1, DGKE, NMUR1, PRDM7, CARF, FAM186A, GIPR, C16orf54, CYP4F8, CHGB,
CLNK, BCL2L15, ABHD1, CNNM2, ZNF121, CCDC158, ZNF493, ANKS4B, ZNF568, TMEM71, PLEKHD1, SLX4IP, PRELID2, SLC7A6OS, GPLD1, STAG3L3, AC000367.1, MGA, FABP2, ZNF268, HMGB1P39, MACC1, BACH2, ABHD17B, TNIP3,
RUNDC3A, PIPOX, SOCS2, HYCC2, DCAF16, RAB33B, RP11-762H8.2, C1orf174, FAM227A, CYP3A5, RP11-10O17.1, UPB1, ZYG11A, PAQR8, ZCCHC8, ZNF169, EML6, KCNA7, ZNF674, RP11-617J18.1, LUZP2, RP11-515E23.1, MPP7, SAYSD1, ZNF432,
CD226, NOS2P3, PDE6B, TMEM145, PTCHD1, DNAAF1, HDIP1, ZNF850, ZNF426, KCNRG, TOR1AIP2, ZNF254, RP11-484L7.1, RP11-111M22.2, LRTOMT, AS3MT, CADM1, RSKR, IZUMO1, MLANA, TMEM68, MARVELD3, FLVCR1, SLC41A2, TCEANC,
UBE2D4, AC110926.4, TRIM72, TTPA, CYP3A43, GPR35, SPATA21, DCP1A, CNR2, CEACAM8, GSDMA, TMEM209, LRRC74B, ZNF250, NT5DC3, PLEKHA3, ZNF490, ARK2N, TTC17, GAN, VENTX, SDCCAG8, CTC-281F24.3, KCNH6, NUDT6,
FAM204A, NANOG, RAD52, GDAP2, RP11-177B4.1, RP5-994D16.11, IAPP, CFAP107, EMX2, PGBD4, CEP43, CEP83, ADGRF1, LILRA2, NRG4, BNIPL, MEIOC, SPATA17, PRXL2C, CCR4, ZCCHC7, GSTO2, MCF2L2, TRAJ50, BCL2L14
